positive regulation of vacuole organization
Danio rerio, Gene Ontology annotations

Any process that activates or increases the frequency, rate or extent of a process involved in the formation, arrangement of constituent parts, or disassembly of a vacuole.

Identifier: GO:0044090
Synonyms: positive regulation of vacuole organisation
Parent terms: is a positive regulation of organelle organization; is a regulation of vacuole organization
Regulates: positively regulates vacuole organization
Child terms with annotated genes: positive regulation of autophagosome assembly (3)
Aspect: biological process
Evidence codes: IBA biological aspect of ancestor

Genes annotated directly (1):
- elapor1 (endosome-lysosome associated apoptosis and autophagy regulator 1): involved in, IBA

Further genes annotated to more specific terms (3):
- snx30 (sorting nexin family member 30)
- wdr45 (WD repeat domain 45)
- rab3gap1 (RAB3 GTPase activating protein subunit 1)
